Organism: Homo sapiens
Source: Harmonizome dataset DGIdb Drug Targets 2026
Set type: drug
Association: protein-drug associations by data aggregation and curation
Measurement: association by data aggregation

Genes (16):
- HKDC1 (hexokinase domain containing 1)
- USP2 (ubiquitin specific peptidase 2)
- PIN1 (peptidylprolyl cis/trans isomerase, NIMA-interacting 1)
- RAPGEF3 (Rap guanine nucleotide exchange factor 3)
- L3MBTL1 (L3MBTL histone methyl-lysine binding protein 1)
- GLS (glutaminase)
- WRN (WRN RecQ like helicase)
- KAT2A (lysine acetyltransferase 2A)
- POLH (DNA polymerase eta)
- APEX1 (apurinic/apyrimidinic endodeoxyribonuclease 1)
- CBX1 (chromobox 1)
- PLK1 (polo like kinase 1)
- FEN1 (flap structure-specific endonuclease 1)
- SMAD3 (SMAD family member 3)
- POLK (DNA polymerase kappa)
- KDM4A (lysine demethylase 4A)

Set: SENNOSIDE B
Link: https://dgidb.org/results?searchType=drug&searchTerms=SENNOSIDE B
